Organism: Mus musculus
Source: miEAA, NPInter mature

microRNAs (5):
mmu-miR-495-3p mmu-miR-335-5p mmu-miR-1192 mmu-miR-6240 mmu-miR-191-5p

microRNA set: NONMMUG045645
